positive regulation of mesenchymal stem cell proliferation
Homo sapiens, Gene Ontology annotations

Any process that activates or increases the frequency, rate or extent of mesenchymal stem cell proliferation.

Identifier: GO:1902462
Synonyms: positive regulation of MSC proliferation; up regulation of mesenchymal stem cell proliferation; up regulation of MSC proliferation; up-regulation of mesenchymal stem cell proliferation; up-regulation of MSC proliferation; upregulation of mesenchymal stem cell proliferation
Parent terms: is a regulation of mesenchymal stem cell proliferation; is a positive regulation of stem cell proliferation
Regulates: positively regulates mesenchymal stem cell proliferation
Aspect: biological process
Evidence codes: IEA electronic annotation; IGI genetic interaction; IMP mutant phenotype; TAS traceable author statement

Genes annotated directly (8):
- CCNE1 (cyclin E1): involved in, IMP (occurs in decidua) PMID:23083510
- CITED1 (Cbp/p300 interacting transactivator with ED-rich tail 1): involved in, TAS PMID:17336183
- FERMT2 (FERM domain containing kindlin 2): involved in, IMP (occurs in mesenchymal stem cell) PMID:29496737
- LTBP3 (latent transforming growth factor beta binding protein 3): involved in, IMP PMID:18672106
- PRNP (prion protein (Kanno blood group)): involved in, IEA
- TGFB1 (transforming growth factor beta 1): involved in, IGI with TGFBR1 PMID:22714950
- TGFBR1 (transforming growth factor beta receptor 1): involved in, IGI with TGFB1 PMID:22714950
- VEGFC (vascular endothelial growth factor C): involved in, IEA
